Gene set: abnormal ebner's gland morphology
Species: Mus musculus (genes given as human orthologs)
Database: Harmonizome dataset MPO Gene-Phenotype Associations
Description: any structural anomaly of the serous salivary glands which reside adjacent to the moats surrounding the circumvallate and foliate papillae just anterior to the posterior third of the tongue, anterior to the terminal sulcus; these exocrine glands secrete lingual lipase initiating the process of lipid hydrolysis in the mouth and empty their serous secretion into the base of the moats around the foliate and circumvallate papillae; their secretion presumably flushes material from the moat to enable the taste buds to respond rapidly to changing stimuli. (Mammalian Phenotype Ontology, MP_3000003)
Link: http://www.informatics.jax.org/searches/Phat.cgi?id=MP:3000003
Set type: phenotype
Association: gene-phenotype associations from phenotyping studies of knockout mice
Measurement: association by various assays depending on phenotype

Genes (1):
SOX2
